Organism: Mus musculus
Source: Alliance of Genome Resources disease annotations
Evidence codes: IEA electronic annotation

Associated genes (1):
- Tnfrsf4 (tumor necrosis factor receptor superfamily, member 4): implicated via orthology, IEA based on TNFRSF4 (Hsa)

Disease: immunodeficiency 16
A combined T cell and B cell immunodeficiency characterized by classic Kaposi sarcoma of childhood, poor T-cell recall immune responses, and decrease in the proportion of circulating memory B cells that has material basis in homozygous or compound heterozygous mutation in the TNFRSF4 gene on chromosome 1p36.33.
Identifier: DOID:0111935
Synonyms: combined immunodeficiency due to OX40 deficiency; combined immunodeficiency with childhood-onset Kaposi sarcoma; combined immunodeficiency with impaired immunity to HHV-8; combined immunodeficiency with impaired immunity to human herpes virus 8; IMD16; OX40 deficiency
Parent terms: is a autosomal recessive disease; is a combined T cell and B cell immunodeficiency
